Curated Gene Ontology annotations of one organism
Evidence codes: ISS sequence or structural similarity

mitochondrial inner membrane (cellular component, GO:0005743)
- MT-ND4L (NADH-ubiquinone oxidoreductase chain 4L): located in, ISS

respiratory chain complex I (cellular component, GO:0045271)
- MT-ND4L: part of, ISS

NADH dehydrogenase (ubiquinone) activity (molecular function, GO:0008137)
- MT-ND4L: enables, ISS

Organism: Sminthopsis douglasi
